# SIX4 (SIX homeobox 4)

Organism: Homo sapiens
Source: ChEA3 tissue library, cervix
Content: genes co-expressed with the factor in samples of this tissue

Co-expressed genes (300):
DCUN1D4, SOCS4, CARNMT1, NCOA3, ECT2, INTS2, CCP110, THAP12, ERCC6L, CIP2A, ZNF107, PLK4, TTK, ZMYM1, RAD54B, RTTN, ZNF639, GRAMD1C, COG3, DCAF17, FANCM, KRTCAP3, TBL1XR1, CEP57L1, PM20D2,
CENPI, ZNF678, FGD6, LRRC58, CEP78, UBA5, QTRT2, WDR36, LRRC1, PLCXD2, STRN3, NUP58, TRIM37, MAP3K9, SUDS3, FIGNL1, EPB41L4B, DNM1L, PPP1R3D, ARHGAP5, AFDN, CD2AP, ELP1, MAPK8, OSBPL2,
SMIM13, KNL1, SMC6, TMX2P1, PPP4R3A, FEM1B, UTP15, SYCP2, BTBD7, FZD6, DNA2, POLE2, GRB14, ATP13A3, TRIM6, XPO4, STON2, STIL, MCM8, FAR1, SUPT20H, BLOC1S5-TXNDC5, KIF20B, ARFGEF1, TTPAL,
CACUL1, THNSL1, MTX3, OPA1, OTUD6B, UBA6, CDK1, DICER1, L2HGDH, RALGAPB, DEPDC1, RBM27, NAA35, PANK3, ANKRD27, MRS2, CAND1, XPO1, C3orf52, NANP, TOP6BL, UGCG, ATL2, GTF2H3, FAM217B,
CHMP4C, ENTPD5, NUDCD1, KBTBD6, ITCH, CEP97, NTAN1P2, ZFP1, PAWR, NSMCE4A, NUF2, G2E3, BRCA2, MSL2, RIC8B, FAM135A, SERTAD4, SGO2, GTF2E1, NRCAM, CAPRIN2, PTPDC1, DLG1, UHRF2, AP1G1,
PPP2R3A, INTS8, SS18, RP1-121G13.3, GSDMC, GPR27, GEN1, PTPN20, GUF1, DBR1, ZFP62, CENPE, MFN1, NETO2, EQTN, HYCC1, DLGAP5, CRKL, ANGEL2, SLC35G1, PAPOLG, GPR180, PRPF40A, CTAGE8, PROSER2,
IGF2BP2, SLC26A2, CYRIB, U2SURP, LIMA1, FRYL, RP11-761N21.2, KLHL9, ZNF148, TEX10, DEK, RNF217, LRATD2, ZBTB33, BRIP1, PPM1A, ZNF440, ZNF418, ASAP2, KTN1, ALKBH8, GDPD1, HMGN2P3, MOB3B, CLDN12,
DDIAS, WDHD1, ZBTB34, RAB22A, SLC6A11, GSK3B, PDP1, RNF114, METTL4, CDCA7, TMTC3, IPO11, SUZ12, NCBP1, ZBTB41, MGME1, ACTBL2, ENDOD1, ZNF286A, ZNF189, ANKRD46, PSME4, SMC1B, PRIMPOL, PLPP6,
RP11-107F6.4, PPP4R4, TOGARAM1, NRIP1, CDK8, FASTKD1, STYX, DHX15, KIAA0753, SKIC3, CASP2, CAV2, ZBTB6, PRKAB2, SRSF1, ATL3, PRPF39, KLF7, GSTCD, RMP64, ANLN, ASCC3, PRKCI, IPPK, FIGN,
KIF23, ENTPD7, SH3YL1, NEK4, UHMK1, MIOS, FDX1P1, NCKAP1, PKP2, GINS1, GALNT12, PKN2, LNPEP, NDC80, GMPS, USP45, MFSD8, PNPT1P1, AL590763.16, ELK4, RANBP6, KIF14, NUFIP2, CDC7, COL17A1,
GPR21, ZNF654, PPP2R5E, MELK, ZBTB11, MYO1B, NET1, VIRMA, RABGAP1, ARHGAP29, VCPIP1, TMED8, GJC1, SEC14L2, DUS4L, POLR3G, AGTPBP1, EIF2AK2, NTF4, FAM76B, NTPCR, EXOC5, SMC4, CSE1L, BIVM-ERCC5,
ESRP1, TMEM106B, KIF11, SERPINB7, ZSCAN12, FAM199X, HAUS3, ARHGEF35, PALS1, PTAR1, PDZD8, RPL41P2, TJP2, RP11-564D11.3, CGB7, HACD2, DBF4, ASPM, RFC4, VAPB, CXADR, VEZT, CENPA, ANKRD18B, PPAT
